carpus
Mus musculus, Alliance of Genome Resources curated wild-type expression

Identifier: EMAPA:19122
Parent terms: part of hand
Child terms with annotated genes: carpal bone (13)
Aspect: anatomical structure

Genes expressed here (13):
- Itih5 (inter-alpha-trypsin inhibitor, heavy chain 5): (TS23, RNA in situ) PMID:21267068
- Tut7 (terminal uridylyl transferase 7): (TS23, RNA in situ) PMID:21267068
- Cytl1 (cytokine-like 1): (TS23, RNA in situ) PMID:21267068
- E330013P04Rik (RIKEN cDNA E330013P04 gene): (TS23, RNA in situ) PMID:21267068
- Cthrc1 (collagen triple helix repeat containing 1): (TS23, RNA in situ) PMID:21267068
- Trpv4 (transient receptor potential cation channel, subfamily V, member 4): (TS23, RNA in situ) PMID:21267068
- Tmem50b (transmembrane protein 50B): (TS23, RNA in situ) PMID:21267068
- Lypd1 (Ly6/Plaur domain containing 1): (TS23, RNA in situ) PMID:21267068
- Fam91a1 (family with sequence similarity 91, member A1): (TS23, RNA in situ) PMID:21267068
- Cspg4 (chondroitin sulfate proteoglycan 4): (TS23, RNA in situ) PMID:21267068
- Col2a1 (collagen, type II, alpha 1): (TS25, RNA in situ) PMID:8405667
- Wif1 (Wnt inhibitory factor 1): (TS23, RNA in situ) PMID:19185060
- Hoxa13 (homeobox A13): (TS24, RNA in situ) PMID:11850178

Further genes annotated to more specific terms (11):
- Golga2 (golgin A2)
- Sox6 (SRY (sex determining region Y)-box 6)
- Sox9 (SRY (sex determining region Y)-box 9)
- Ecm1 (extracellular matrix protein 1)
- Hoxa11 (homeobox A11)
- Adamts10 (ADAM metallopeptidase with thrombospondin type 1 motif 10)
- Pcna (proliferating cell nuclear antigen)
- Myb (Myb proto-oncogene, transcription factor)
- Epha2 (Eph receptor A2)
- Sox5 (SRY (sex determining region Y)-box 5)
- Rspry1 (ring finger and SPRY domain containing 1)
